Gene set: PMC9538974-JCB 202111137 TableS3.xlsx-AD16 EX527 Down Genes GO BP-Unnamed 48
Species: Homo sapiens
Database: Enrichr library Rummagene signatures
Study: PMC9538974
Set type: gene sets mined from supplementary tables of open-access papers
Resource: https://rummagene.com/

Labelled down (18):
RASSF2 SPARC ADAMTS9 GJA1 DKK1 IDH1 ID1 AREG PHLDB1 WFDC1 TGFBI SNAI2 SUOX ECM2 ITGA6 NDUFAB1 OXCT1 COL11A1
